Organism: Homo sapiens
Source: Probes & Drugs

Targets (12):
- CHRNA10 (cholinergic receptor nicotinic alpha 10 subunit): biochemical pActivity 7.78
- CHRNA2 (cholinergic receptor nicotinic alpha 2 subunit): biochemical pActivity 7.78
- CHRNA3 (cholinergic receptor nicotinic alpha 3 subunit): biochemical pActivity 7.78
- CHRNA4 (cholinergic receptor nicotinic alpha 4 subunit): biochemical pActivity 7.78
- CHRNA5 (cholinergic receptor nicotinic alpha 5 subunit): biochemical pActivity 7.78
- CHRNA6 (cholinergic receptor nicotinic alpha 6 subunit): biochemical pActivity 7.78
- CHRNA7 (cholinergic receptor nicotinic alpha 7 subunit): biochemical pActivity 7.78
- CHRNA9 (cholinergic receptor nicotinic alpha 9 subunit): biochemical pActivity 7.78
- CHRNB2 (cholinergic receptor nicotinic beta 2 subunit): biochemical pActivity 7.78
- CHRNB3 (cholinergic receptor nicotinic beta 3 subunit): biochemical pActivity 7.78
- CHRNB4 (cholinergic receptor nicotinic beta 4 subunit): biochemical pActivity 7.78
- CHRND (cholinergic receptor nicotinic delta subunit): biochemical pActivity 4.52

Compound: POZANICLINE
